Organism: Gallus gallus
Source: Gene Ontology annotations
Aspect: biological process
Evidence codes: IEA electronic annotation

Genes annotated directly: involved in, IEA (5):
ARF6, IQSEC1, PAK4, PIK3R1, RHOU

GO term: positive regulation of focal adhesion disassembly
Any process that activates or increases the frequency, rate or extent of disaggregation of a focal adhesion into its constituent components.
Identifier: GO:0120183
Parent terms: is a regulation of focal adhesion disassembly; is a positive regulation of cell-substrate junction organization
Regulates: positively regulates focal adhesion disassembly
